Organism: Homo sapiens
Source: Harmonizome dataset Phosphosite Textmining Biological Term Annotations
Set type: biological term
Association: protein-biological term associations by occurrence of biological term in abstracts of publications describing phosphosite on protein
Measurement: association by text-mining

Genes (145):
AANAT ADAM17 ADAP1 ADORA3 ADRB2 AKT1 AKTIP ANXA2 APC AQP4 AURKA AURKB BCL2 BCL2L11 BCL6 BCR BMP15 CASP2 CASP8 CAT CCND1 CCND3 CCNE2 CD3G CDC34
CDKN1B CDKN1C CEBPA CHEK2 CREB1 CRYAB CSNK2B CTNNB1 CUX1 DGKK DMTN DNAJC5 DUSP1 EIF2AK3 EIF4EBP1 EPOR ERN1 ESPL1 FOS FOXO1 FOXO3 FOXO4 FUS G3BP1 GAB1
GAP43 GJA1 GNG12 GPHN GSK3B H1-2 HDGF HSPB1 INSR IRF3 JAK1 JAK2 JUN KCNMA1 LIPE LMTK1 MAPK1 MAPK14 MAPK3 MAPK8 MARCKS MDM2 MIF MITF MUC1
MYB MYBL1 MYBL2 MYC MYOD1 NCBP1 NFE2L2 NFKB1 NFKBIA NKX3-1 NOL3 NOS3 NR4A2 NTRK2 NTSR2 ODC1 ORC1 ORC2 OTUB1 PDE10A PDE4D PGR PIK3C2A PKLR PKM
PLN PPARG PRDX1 PRKAA1 PRKACA PRKCG PRKD1 PRKDC PSMA2 PSMA3 PSMA7 PTEN PTK2 PXN RAF1 RAG2 RAP1GAP RBL2 RELA RELB RIMS1 RNF7 RPE65 RPS6KA1 RPS6KB1
SLC10A1 SNAI1 SOD1 SPRY2 SRC STAR STAT1 STAT2 STAT3 STAT5B STK11 TAL1 TAX1BP1 TNFAIP3 TP53 TRHR TRPV1 TYK2 USP7 XIAP

Gene list: cysteine
A sulfur-containing amino acid that is propanoic acid with an amino group at position 2 and a sulfanyl group at position 3. (Chemical Entities of Biological Interest Ontology, CHEBI_15356)
